Gene set: regulation of cell shape (GO:0008360)
Species: Drosophila melanogaster
Database: FlyEnrichr library GO Biological Process GeneRIF
Set type: genes linked to the term through PubMed papers that mention both

Genes (16):
scaf Capa Rab35 shg Rap1 dpp Dh31 AstA cno bsk Rok Egfr fra AGO1 Pkn Rab11
